Organism: Drosophila melanogaster
Source: Alliance of Genome Resources disease annotations
Evidence codes: IEA electronic annotation

Associated genes (1):
- Ca-Ma2d (Ca[2+] channel Muscle-specific alpha2/delta subunit): implicated via orthology, IEA based on CACNA2D4 (Hsa)

Disease: retinal cone dystrophy 4
A cone dystrophy that has material basis in homozygous mutation in the CACNA2D4 gene on chromosome 12p13.
Identifier: DOID:0081023
Synonyms: CACNA2D4-RELATED CONDITION; CACNA2D4-RELATED DISORDERS; CACNA2D4-RELATED RETINOPATHY; RCD4
Parent terms: is a cone dystrophy; is a retinitis pigmentosa
